Relations of Homo sapiens RFTN1 in curated interaction databases, through Pathway Commons

RFTN1 interacts with ARF6 (BioGRID) [PMID 34079125]; ATG2A (IntAct/BioGRID) [PMID 28514442, 33961781]; BTK (IntAct) [PMID 19214191]; C11orf52 (BioGRID) [PMID 34079125]; CERS2 (BioGRID) [PMID 33961781]; CTDSPL (IntAct/BioGRID) [PMID 27880917]; DPP4 (BioGRID) [PMID 34709727]; ESR1 (IntAct/BioGRID) [PMID 31527615]; ESR2 (BioGRID) [PMID 29509190]; GJB7 (IntAct/BioGRID) [PMID 28514442, 33961781]; HDAC6 (BioGRID) [PMID 35676659]; HNRNPH1 (BioGRID) [PMID 26760575]; KRAS (BioGRID) [PMID 34079125]; LAMP1 (IntAct/BioGRID) [PMID 29568061]; LAMTOR1 (BioGRID) [PMID 34079125]; LYN (BioGRID) [PMID 34079125]; MALL (BioGRID) [PMID 33961781]; MYC (BioGRID) [PMID 36424410]; NDUFA4 (BioGRID) [PMID 33961781]; NRP1 (BioGRID) [PMID 34709727]; PLEKHA2 (BioGRID) [PMID 19786618]; PLEKHA4 (BioGRID) [PMID 31091453]; RAB35 (BioGRID) [PMID 34079125]; RABGAP1L (IntAct/BioGRID) [PMID 28514442, 33961781]; RHOB (BioGRID) [PMID 34079125].
RFTN1 interacts with SDC1 (IntAct/BioGRID) [PMID 28514442]; SLC25A41 (IntAct/BioGRID) [PMID 26186194, 28514442, 33961781]; TGM5 (IntAct/BioGRID) [PMID 28514442, 33961781]; TRIM67 (BioGRID) [PMID 36215168]; UNC119 (IntAct/BioGRID) [PMID 26186194, 28514442, 33961781]; VDAC1 (BioGRID) [PMID 31536960].